Organism: Homo sapiens
Source: miEAA, NPInter mature

microRNAs (130):
- hsa-miR-559
- hsa-miR-520g-3p
- hsa-miR-590-3p
- hsa-miR-101-3p
- hsa-miR-518d-3p
- hsa-miR-631
- hsa-miR-21-3p
- hsa-miR-526a-5p
- hsa-miR-548i
- hsa-miR-516a-3p
- hsa-miR-548n
- hsa-miR-302b-3p
- hsa-miR-23a-3p
- hsa-miR-302d-3p
- hsa-miR-519c-3p
- hsa-miR-216a-3p
- hsa-miR-1283
- hsa-miR-624-3p
- hsa-miR-516b-3p
- hsa-miR-425-3p
- hsa-miR-1178-3p
- hsa-miR-190b-5p
- hsa-miR-557
- hsa-miR-186-3p
- hsa-miR-18a-3p
- hsa-miR-302a-3p
- hsa-miR-1266-5p
- hsa-miR-30a-3p
- hsa-miR-3169
- hsa-miR-2115-3p
- hsa-miR-513c-5p
- hsa-miR-130a-3p
- hsa-miR-585-3p
- hsa-miR-2355-5p
- hsa-miR-300
- hsa-miR-519a-3p
- hsa-miR-30e-3p
- hsa-miR-507
- hsa-miR-224-3p
- hsa-miR-26a-2-3p
- hsa-miR-4310
- hsa-miR-548j-5p
- hsa-miR-148b-3p
- hsa-miR-579-3p
- hsa-miR-1238-3p
- hsa-miR-548w
- hsa-miR-134-5p
- hsa-miR-1179
- hsa-miR-520h
- hsa-miR-323b-3p
- hsa-miR-518e-3p
- hsa-miR-147a
- hsa-miR-205-3p
- hsa-miR-100-3p
- hsa-miR-195-3p
- hsa-miR-652-3p
- hsa-miR-520c-3p
- hsa-miR-183-3p
- hsa-miR-144-3p
- hsa-miR-1264
- hsa-miR-381-3p
- hsa-miR-190a-5p
- hsa-miR-1225-3p
- hsa-miR-29b-2-5p
- hsa-miR-548c-3p
- hsa-miR-411-3p
- hsa-miR-337-3p
- hsa-miR-380-3p
- hsa-miR-496
- hsa-miR-338-3p
- hsa-miR-583
- hsa-miR-3143
- hsa-miR-3117-3p
- hsa-miR-26b-3p
- hsa-miR-3164
- hsa-miR-106a-3p
- hsa-miR-30d-3p
- hsa-miR-20b-3p
- hsa-miR-3158-3p
- hsa-miR-3118
- hsa-miR-17-3p
- hsa-miR-548h-5p
- hsa-miR-758-3p
- hsa-miR-379-3p
- hsa-miR-18b-3p
- hsa-miR-587
- hsa-miR-16-1-3p
- hsa-miR-450b-3p
- hsa-miR-548k
- hsa-miR-574-3p
- hsa-miR-518c-3p
- hsa-miR-373-3p
- hsa-miR-141-3p
- hsa-miR-371a-3p
- hsa-miR-561-3p
- hsa-miR-125b-2-3p
- hsa-miR-1202
- hsa-miR-1245a
- hsa-miR-607
- hsa-miR-27b-3p
- hsa-miR-187-3p
- hsa-miR-136-3p
- hsa-miR-23b-3p
- hsa-miR-3121-3p
- hsa-miR-3167
- hsa-miR-3148
- hsa-miR-523-3p
- hsa-miR-542-3p
- hsa-miR-582-3p
- hsa-miR-514b-3p
- hsa-miR-1297
- hsa-miR-3145-3p
- hsa-miR-548a-5p
- hsa-miR-545-3p
- hsa-miR-519b-3p
- hsa-miR-196b-3p
- hsa-miR-548l
- hsa-miR-548d-3p
- hsa-miR-410-3p
- hsa-miR-432-3p
- hsa-miR-16-2-3p
- hsa-miR-522-3p
- hsa-miR-1321
- hsa-miR-548b-3p
- hsa-miR-335-3p
- hsa-miR-520f-3p
- hsa-miR-589-3p
- hsa-miR-518f-3p
- hsa-miR-140-3p
- hsa-miR-573

microRNA set: SLMAP
